LIM domain binding
Danio rerio, Gene Ontology annotations

Binding to a LIM domain (for Lin-11 Isl-1 Mec-3) of a protein, a domain with seven conserved cysteine residues and a histidine, that binds two zinc ions and acts as an interface for protein-protein interactions.

Identifier: GO:0030274
Parent terms: is a protein domain specific binding
Aspect: molecular function
Evidence codes: IDA direct assay; IEA electronic annotation; ISS sequence or structural similarity

Genes annotated directly (2):
- ldb2a (LIM domain binding 2a): enables, IEA
- ldb1a (LIM domain binding 1a): enables, IDA PMID:16815859; ISS
